Organism: Drosophila melanogaster
Source: FlyEnrichr library GO Cellular Component 2018
Set type: genes annotated to a Gene Ontology cellular component

Genes (11):
- Rrp40 (Ribosomal RNA processing 40)
- Dis3 (Dis3)
- Rrp4 (Rrp4)
- Mpp6 (M-phase phosphoprotein 6)
- Ski6 (Ski6)
- Rrp45 (Rrp45)
- Rrp42 (Rrp42)
- Csl4 (Csl4)
- Rrp46 (Rrp46)
- Mtr3 (Mtr3)
- Rrp6 (Rrp6)

Gene list: nuclear exosome (RNase complex) (GO:0000176)
